# adhd ; attention deficit hyperactivity disorder

Organism: Homo sapiens
Source: Harmonizome dataset GAD Gene-Disease Associations
Set type: disease
Association: gene-disease associations curated from genetic association studies
Measurement: genetic association by data aggregation from genome-wide association and other genetic association studies

disease cluster belonging to disease group psych (Genetic Association Database)

Genes (12):
- SLC6A2 (solute carrier family 6 member 2)
- DRD3 (dopamine receptor D3)
- AGT (angiotensinogen)
- BDNF (brain derived neurotrophic factor)
- MAOA (monoamine oxidase A)
- TNF (tumor necrosis factor)
- SLC6A3 (solute carrier family 6 member 3)
- IL6 (interleukin 6)
- COMT (catechol-O-methyltransferase)
- DRD2 (dopamine receptor D2)
- SLC6A4 (solute carrier family 6 member 4)
- DBH (dopamine beta-hydroxylase)
